Relations of Homo sapiens PAMR1 in MSigDB transcription factor motif sets, through Pathway Commons

PAMR1 has its expression controlled by ATF2; ATF3; CREB1; E2F1; HNF1A; JUN; KAT2B; NRF1; PAX3; PCBP1; RB1; SP1; TFDP1.